Transcription factor: HEY1 (hes related family bHLH transcription factor with YRPW motif 1)
Species: Homo sapiens
Database: ChEA3 tissue library, innate immunity
Content: genes co-expressed with the factor in samples of this tissue

Co-expressed genes (300):
FIBIN, CDH2, ZIC2, WNT7A, NFIA, SOX11, SLC35F1, TMEM132C, DDAH1, VANGL2, POU3F2, ZIC1, KIF21A, SCHIP1, PFN2, FAM171A1, SOX9, PTN, RFX4, PAX3, NPAS3, RUNX1T1, RCOR2, PHF21B, HMGN1,
EN1, MN1, ANKRD50, ID4, ST8SIA1, SOX1, DACH1, CRISPLD1, RCN2, SERTAD4, LRRN1, GRIA3, POU3F3, PGAP1, POU3F4, NADK2, GPM6B, IRX2, NMNAT2, ADGRB3, FNBP1L, SEMA6A, CACHD1, RCN1, PDZRN3,
NUDT11, NTM, PPP1R3C, ABI2, NHLH2, MAP6, SGCB, PON2, PPFIA2, HTATSF1, LRRC7, NFIB, MAPK10, NAP1L1, MAP9, KIAA1549L, GRIA4, SOX4, CBY1, ZIC3, CNN3, FEZ1, WNT3, HSDL1, AUTS2,
MEX3A, FGF11, TUBB2B, PLP1, MID1, FABP7, FZD3, KIAA0408, TRAM1L1, CTNND2, MYEF2, PDE9A, TCAF1, CASK, KIF3A, GRIA1, ARHGAP21, MAGI1, BNIP3, NREP, GOLGA2P10, LSM14A, NEUROG2, SIX2, PCDHB10,
TAGLN3, FIGN, SNAP91, TENM3, CFDP1, PTPRD, CDO1, GPR161, TMEM47, TMEFF1, FLRT3, RP11-114H7.1, ARHGEF25, DACT1, CXXC4, NOVA1, RBFOX1, ZNF536, MAP2, EFNB2, NDRG4, ELMOD1, LRRC4C, SMARCA1, MAGEF1,
DZIP1, GPM6A, NOS1AP, CASD1, DIRAS3, RFX3, ZIC5, RBFOX2, GNG2, IRX1, SLAIN1, JAM2, EBF2, ELAVL2, PAM, NRG3, WNK3, NOVA2, CRB2, NDFIP1, DPP10, DCLK2, SYT11, MEGF10, MYH10,
IGDCC4, BCHE, TRIM2, ROBO1, MORN4, ZNF711, CXADR, GYG2, DCX, NEO1, TMEM65, POU4F1, ENAH, RGMB, EPB41L4B, PCDHGB7, COL4A5, NR2F2, SLC10A4, TRIB2, MBOAT2, ZIC4, NEUROD6, MTURN, NCAM2,
ENOX1, CHL1, MMP16, NOL4, TENM2, LRATD1, AKT3, B3GALNT1, TJP1, FAT3, PAK3, CACNA2D1, RNF182, THSD7A, ASXL3, NINL, TMEM178B, RP3-403A15.5, RND2, SNCAIP, NAP1L2, ENO2, GLI3, TFAP2B, PPP1R9A,
PURG, ROBO2, HABP4, ST8SIA2, LRRN3, ZNF608, BEX1, CRMP1, MAP1B, TMTC4, COL1A2, EBF3, MIR9-1HG, DIRAS1, PCDHB2, ADGRL3, ZFHX4, QKI, NSG2, PCDHB5, ADGRL2, STOX2, ARFGEF3, DBN1, RP11-382A20.3,
NAP1L3, PTPN21, TMEM14A, CLIP3, RELN, TCEAL4, CSRNP3, LHFPL6, DPYSL4, TMEFF2, TMEM35A, NLGN4X, TOX3, SOBP, NAPB, PLCH1, CCDC102B, PNMA2, EFNB3, PARD3B, ERBB4, TSPAN5, NHLH1, GNAI1, DAB1,
BCL11B, CD24, PCDHB14, AFDN, VGLL3, CBX1, CASTOR3P, ZNF423, DCLK1, FSTL5, RUFY3, NLGN3, PCDH10, TSPAN6, TMSB15A, MSL1, LRCH2, RAB3C, CNTN2, GDPD2, KIF26B, SORBS1, NTRK2, RAB6B, LDB2,
GAREM1, NYAP1, NUDT10, USP22, IRS1, AKAP6, KIF5C, GPRASP1, CADPS, NETO2, ZNF532, MYT1L, ELAVL4, KCNQ2, SYT1, MAGI3, SCD5, SCN3A, BEX3, MPDZ, BASP1, SRGAP3, KAZN, EGLN1, DPYSL3
